Gene list: 20023704-Figure1a
Species: Homo sapiens
Database: Enrichr library GeneSigDB
Study: PMID:20023704
Set type: gene signatures transcribed from tables of published papers
Resource: https://pubmed.ncbi.nlm.nih.gov/22110038/

Genes (9):
AREG, ARRDC4, DKK1, DUSP5, GDF15, IGFBP3, NNAT, PHLDA1, S100A2
